Kinase: FYN (FYN proto-oncogene, Src family tyrosine kinase)
Species: Homo sapiens
Database: KEA3, ARCHS4.coexp library
Content: genes co-expressed with the kinase across public RNA-seq samples

Co-expressed genes (300):
ABHD17A, ACAP1, ADD1, ADD3, ADGRE5, AKNA, APBA2, APBB1IP, APOBEC3G, ARAP2, ARHGAP25, ARHGAP30, ARHGAP4, ARHGAP45, ARHGAP9, ARHGDIB, ARHGEF1, ARHGEF3, ARL4C, ARRB2, ATM, B2M, B3GAT1, BACH2, BCL11B,
BICDL1, BIN2, BTG1, BTN3A1, BTN3A3, CADM4, CAMK4, CARD11, CARD8, CARMIL2, CASP8, CCDC88B, CCDC88C, CCL5, CCND3, CCR4, CD2, CD226, CD247, CD27, CD28, CD37, CD3D, CD3E, CD3G,
CD48, CD5, CD52, CD53, CD6, CD7, CD8A, CD8B, CD96, CDC42SE2, CDKN1B, CDKN2D, CLEC2D, CNOT6L, CORO1A, CORO7, CSK, CSPG5, CST7, CTLA4, CTNND2, CTSW, CXCR3, CXCR4, CYFIP2,
CYLD, CYTH1, CYTIP, DAZAP2, DCLK2, DEF6, DENND1C, DENND2D, DOCK10, DOCK8, DOK2, ETS1, EVI2A, EVI2B, EVL, FAM107B, FAM53B, FAM78A, FCMR, FGD3, FLI1, FLT3LG, FMNL1, FNBP1, FYB1,
GBP2, GDI1, GIMAP1, GIMAP1-GIMAP5, GIMAP4, GIMAP5, GIMAP6, GIMAP7, GIMAP8, GMFG, GMIP, GNAI2, GNG2, GPR171, GPR174, GPRIN3, GPSM3, GRAP2, GRK2, GVINP1, GZMM, HCLS1, HCST, HIVEP2, HLA-A,
HLA-B, HLA-C, HLA-E, ICOS, IKZF1, IL10RA, IL16, IL27RA, IL2RB, IL2RG, IL32, IL7R, INPP4A, IRF1, IRF9, ITGAL, ITK, ITPKB, JAML, KAT6A, KCNA3, KDM6B, KIF21B, KLF12, KLF13,
KLF2, KLRC4-KLRK1, KLRD1, KLRK1, LAG3, LAT, LBH, LCK, LCP1, LCP2, LEF1, LEPROTL1, LFNG, LIMD2, LIME1, LSP1, LY9, MAP4K1, MBNL1, MFNG, MLLT6, MOB3A, MSN, MYO1G, NCAM1,
NDFIP1, NFATC2, NKG7, NLRC3, NLRC5, NLRP1, NOP53, P2RY10, P2RY8, PACS1, PAG1, PARP8, PBXIP1, PCED1B, PGGHG, PIK3CD, PIK3IP1, PIK3R1, PITPNC1, PPM1M, PPP1R16B, PPP1R18, PREX1, PRF1, PRKCH,
PRKCQ, PSMB9, PSTPIP1, PTPN22, PTPRC, PTPRCAP, PVRIG, PYHIN1, QKI, R3HDM4, RAC2, RALGDS, RASA3, RASAL3, RASGRP1, RASGRP2, RASSF2, RASSF5, RBL2, RGMA, RHOH, RIPOR2, RNF166, RNF44, RORA,
S1PR1, S1PR4, S1PR5, SAMD3, SARAF, SASH3, SCML4, SELL, SELPLG, SEMA4D, SEPTIN1, SEPTIN6, SH2D1A, SH2D2A, SIPA1, SIRPG, SKAP1, SLA, SLA2, SLAMF6, SLFN5, SMAP2, SNN, SNRK, SOX8,
SP140, SPATA13, SPOCK2, STAT4, STAT5B, STK10, STK17A, STK17B, STK4, STMN3, SUN2, SYT11, SYTL3, TAGAP, TAP1, TBC1D10C, TBX21, TCF7, TESPA1, TGFB1, THEMIS, TIGIT, TLE5, TMC6, TMC8,
TNFAIP3, TNFRSF1B, TNFSF14, TNIK, TRAC, TRAF3IP3, TRANK1, TRAT1, TRBC1, TRBC2, TRBV5-1, TRBV5-4, TRBV6-5, TRGC2, TRIB2, TRIM22, TSC22D4, TXNIP, UBASH3A, WAS, WDR82, WIPF1, ZAP70, ZC3H12D, ZNF831
